# type 2 metabotropic glutamate receptor binding (GO:0031799)

Organism: Homo sapiens
Source: miEAA, GO Annotations indirect mature

microRNAs (55):
hsa-miR-4711-3p, hsa-miR-6130, hsa-miR-6888-3p, hsa-miR-5007-5p, hsa-miR-7111-5p, hsa-miR-301a-5p, hsa-miR-3120-5p, hsa-miR-650, hsa-miR-6818-3p, hsa-miR-4784, hsa-miR-6797-5p, hsa-miR-335-5p, hsa-miR-4276, hsa-miR-6870-5p, hsa-miR-423-5p, hsa-miR-4739, hsa-miR-3612, hsa-miR-30a-5p, hsa-miR-6133, hsa-let-7b-5p, hsa-miR-345-5p, hsa-miR-4723-5p, hsa-miR-4779, hsa-miR-4653-5p, hsa-miR-6127,
hsa-miR-4522, hsa-miR-4510, hsa-miR-593-3p, hsa-miR-1321, hsa-miR-6812-3p, hsa-miR-1343-5p, hsa-miR-6827-5p, hsa-miR-5190, hsa-miR-1910-3p, hsa-miR-6511a-5p, hsa-miR-146a-3p, hsa-miR-6858-5p, hsa-miR-3921, hsa-miR-1827, hsa-miR-877-3p, hsa-miR-939-5p, hsa-miR-301b-5p, hsa-miR-3150b-3p, hsa-miR-765, hsa-miR-6817-3p, hsa-miR-6873-3p, hsa-miR-6129, hsa-miR-5698, hsa-miR-7110-3p, hsa-miR-6895-3p,
hsa-miR-4756-5p, hsa-miR-4689, hsa-miR-1249-5p, hsa-miR-155-5p, hsa-miR-125b-5p
